19061838-TableS4a
Homo sapiens, Harmonizome dataset GeneSigDB Published Gene Signatures

Study: PMID:19061838
Link: http://genesigdb.org/genesigdb/signaturedetail.jsp?signatureId=19061838-TableS4a
Set type: PubMedID
Association: gene-PubMedID associations by PubMedID of publication reporting gene signature
Measurement: association by data aggregation

Genes (16):
- GSTM4 (glutathione S-transferase mu 4)
- MERTK (MER proto-oncogene, tyrosine kinase)
- RNF43 (ring finger protein 43)
- GLUL (glutamate-ammonia ligase)
- FABP4 (fatty acid binding protein 4)
- NPR2 (natriuretic peptide receptor 2)
- RHBG (Rh family B glycoprotein)
- MME (membrane metalloendopeptidase)
- SLC13A3 (solute carrier family 13 member 3)
- TBX3 (T-box transcription factor 3)
- CSRP2 (cysteine and glycine rich protein 2)
- LGR5 (leucine rich repeat containing G protein-coupled receptor 5)
- TUBB (tubulin beta class I)
- H1-2 (H1.2 linker histone, cluster member)
- WIF1 (Wnt inhibitory factor 1)
- TRIB2 (tribbles pseudokinase 2)
